GO term: 4 iron, 4 sulfur cluster binding
Species: Xenopus tropicalis
Database: Gene Ontology annotations
Description: Binding to a 4 iron, 4 sulfur (4Fe-4S) cluster; this cluster consists of four iron atoms, with the inorganic sulfur atoms found between the irons and acting as bridging ligands.
Identifier: GO:0051539
Synonyms: 4 Fe 4 S cluster binding; 4 iron, 4 sulphur cluster binding; 4Fe-4S cluster binding; iron-sulfur cluster 4Fe-4S binding; iron-sulphur cluster 4Fe-4S binding; tetrairon tetrasulfide cluster binding
Parent terms: is a iron-sulfur cluster binding
Aspect: molecular function
Evidence codes: IBA biological aspect of ancestor; IEA electronic annotation; ISS sequence or structural similarity

Genes annotated directly (3):
- aco2 (aconitase 2): enables, IEA; IBA
- rsad1 (radical S-adenosyl methionine domain containing 1): enables, IEA; IBA
- sdhb (succinate dehydrogenase complex subunit B, iron sulfur (Ip)): enables, ISS

Genes annotated directly: enables, IEA (15):
cdk5rap1, cdkal1, dph1, etfdh, lias, mocs1, mutyh, ndufs7, ndufs8, ndufv1, nthl1, nubp1, nubp2, rtel1, tyw1

Genes annotated directly: enables, IBA (6):
ireb2, rsad2, nubpl, aco1, nfu1, isca2
